decreased circulating pituitary hormone level
Mus musculus (genes given as human orthologs), Harmonizome dataset MPO Gene-Phenotype Associations

less than expected concentration of any of the pituitary hormones found in the blood (Mammalian Phenotype Ontology, MP_0005118)

Link: http://www.informatics.jax.org/searches/Phat.cgi?id=MP:0005118
Set type: phenotype
Association: gene-phenotype associations from phenotyping studies of knockout mice
Measurement: association by various assays depending on phenotype

Genes (69):
NOS1, ASIP, IGF1, PAX6, FSHB, GHRHR, DIO3, MARK2, OTX2, CPE, ACVR2A, NTRK2, PCSK1, UBE2Q1, TRH, MBOAT4, PDE8B, SOCS2, SERP1, PTGER1, NPC1, AR, VGF, GNRH1, NR3C1,
BRS3, INHA, VIP, HMX3, CRTC1, ADCYAP1, NPEPPS, NHLH2, NR1H3, GNRHR, FGF21, PROP1, ESR1, CLOCK, PGR, IRS2, CGA, FOXN1, AVPR1B, POMC, SOD1, SST, LIN28A, KISS1R, SIRT1,
DDX20, DRD2, LHCGR, LATS1, POU1F1, JUND, CORT, LHX3, PTGER3, PRL, AMH, KISS1, LIF, RIMS2, TRHR, TBX19, HMX2, CDK4, GHR
